Phenotype: increased catalase activity
Species: Mus musculus
Database: Mouse Genome Informatics, Mammalian Phenotype annotations of single-gene genotypes
Description: greater ability to catalyze the reaction: 2 hydrogen peroxide = O2 + 2 H2O
Identifier: MP:0011593
Synonyms: increased bacterial catalase-peroxidase activity; increased caperase activity; increased CAT; increased catalase reaction; increased catalase-peroxidase activity; increased equilase activity
Parent terms: is a abnormal catalase activity; is a increased peroxidase activity

Genes whose perturbation gives this phenotype (1):
- Aifm1 (apoptosis-inducing factor, mitochondrion-associated 1): Aifm1<Hq>/Aifm1<Hq> PMID:12353028; Aifm1<Hq>/Y PMID:12353028
